# anorexia nervosa

Organism: Mus musculus
Source: Rat Genome Database disease ontology annotations
Evidence codes: IAGP association of genotype and phenotype; ISO sequence orthology

An eating disorder characterized by refusal to maintain a healthy body weight, and an obsessive fear of gaining weight due to a distorted self image.

Genes annotated directly (4):
- Akap6 (A kinase anchor protein 6): susceptibility, ISO PMID:21079607
- Htr4 (5 hydroxytryptamine (serotonin) receptor 4): IAGP from MouseDO
- Igfals (insulin-like growth factor binding protein, acid labile subunit): ISO PMID:11248743
- Nr3c1 (nuclear receptor subfamily 3, group C, member 1): ISO PMID:10356629

Identifier: DOID:8689
Synonyms: AN; ANON
Parent terms: is a eating disorder
